homophilic cell-cell adhesion
Danio rerio, Gene Ontology annotations

The attachment of an adhesion molecule in one cell to an identical molecule in an adjacent cell.

Identifier: GO:0007156
Parent terms: is a cell-cell adhesion
Aspect: biological process
Evidence codes: IBA biological aspect of ancestor; IDA direct assay; IEA electronic annotation; ISS sequence or structural similarity

Genes annotated directly (8):
- nectin1b (nectin cell adhesion molecule 1b): involved in, ISS; IBA
- tenm3 (teneurin transmembrane protein 3): involved in, ISS
- clstn2a (calsyntenin 2a): acts upstream of or within, IDA PMID:25463516 | involved in, IEA; IBA
- clstn3 (calsyntenin 3): acts upstream of or within, IDA PMID:25463516 | involved in, IEA; IBA
- tenm4 (teneurin transmembrane protein 4): involved in, ISS
- clstn1 (calsyntenin 1): acts upstream of or within, IDA PMID:25463516 | involved in, IEA; IBA
- clstn2b (calsyntenin 2b): involved in, IEA; IBA
- nectin1a (nectin cell adhesion molecule 1a): involved in, ISS

Genes annotated directly: involved in, IBA (20):
bsg, cadm1a, cadm2a, cadm2b, cntn3a.1, dscamb, dscaml1, nectin3b, nectin4b, postna, postnb, robo3, robo4, sdk1a, sdk2b, si:ch211-149e23.4, si:ch211-214p13.3, si:ch211-222f23.6, si:ch211-264f5.6, si:dkeyp-97a10.3

Genes annotated directly: involved in, IEA (93):
- pcdh2a36 (protocadherin 2 alpha 36)
- cdh26.2 (cadherin 26, tandem duplicate 2)
- pcdh2a4 (protocadherin 2 alpha 4)
- pcdh1g28 (protocadherin 1 gamma 28)
- dchs2 (dachsous cadherin-related 2)
- pcdh12 (protocadherin 12)
- cdh1 (cadherin 1, type 1, E-cadherin (epithelial))
- cdh2 (cadherin 2, type 1, N-cadherin (neuronal))
- pcdh8.1 (protocadherin 8, tandem duplication 1)
- fat4 (FAT atypical cadherin 4)
- pcdh2a26 (protocadherin 2 alpha 26)
- cdh22 (cadherin 22)
- pcdh20l (protocadherin 20-like)
- pcdh2a8 (protocadherin 2 alpha 8)
- fat3a (FAT atypical cadherin 3a)
- dsg2.2 (desmoglein 2, tandem duplicate 2)
- cdh7a (cadherin 7a)
- fat2 (FAT atypical cadherin 2)
- pcdh1g32 (protocadherin 1 gamma 32)
- pcdh8.2 (protocadherin 8, tandem duplication 2)
- si:ch211-186j3.6 (si:ch211-186j3.6)
- pcdh2a33 (protocadherin 2 alpha 33)
- cdh16 (cadherin 16, KSP-cadherin)
- pcdh1g30 (protocadherin 1 gamma 30)
- pcdh2a7 (protocadherin 2 alpha 7)
- pcdh18a (protocadherin 18a)
- cdh31 (cadherin 31)
- cdhr1a (cadherin related family member 1a)
- cdh12a (cadherin 12a)
- cdh30 (cadherin 30)
- cdh24a (cadherin 24, type 2a)
- pcdh2a9 (protocadherin 2 alpha 9)
- pcdh1g5 (protocadherin 1 gamma 5)
- dsc2l (desmocollin 2 like)
- pcdh2a29 (protocadherin 2 alpha 29)
- si:dkey-30c15.12 (si:dkey-30c15.12)
- dchs1a (dachsous cadherin-related 1a)
- si:ch73-74h11.1 (si:ch73-74h11.1)
- pcdh19 (protocadherin 19)
- dsg2l (desmoglein 2 like)
- cdh10b (cadherin 10, type 2b (T2-cadherin))
- cdh27 (cadherin 27)
- pcdh1a (protocadherin 1a)
- cdh15 (cadherin 15, type 1, M-cadherin (myotubule))
- pcdh1g26 (protocadherin 1 gamma 26)
- pcdh2a27 (protocadherin 2 alpha 27)
- pcdh1g29 (protocadherin 1 gamma 29)
- si:ch73-233f7.1 (si:ch73-233f7.1)
- cdh12b (cadherin 12b)
- pcdh2a39 (protocadherin 2 alpha 39)
- celsr1b (cadherin EGF LAG seven-pass G-type receptor 1b)
- si:ch211-213b8.4 (si:ch211-213b8.4)
- pcdh1g18 (protocadherin 1 gamma 18)
- pcdh18b (protocadherin 18b)
- cdhr5a (cadherin related family member 5a)
- fat1a (FAT atypical cadherin 1a)
- cdh8 (cadherin 8)
- pcdh1g31 (protocadherin 1 gamma 31)
- celsr1a (cadherin EGF LAG seven-pass G-type receptor 1a)
- fat1b (FAT atypical cadherin 1b)
- cdh26.1 (cadherin 26, tandem duplicate 1)
- pcdh1g1 (protocadherin 1 gamma 1)
- pcdh11 (protocadherin 11)
- pcdh2a1 (protocadherin 2 alpha 1)
- zmp:0000000625 (zmp:0000000625)
- dsg2.1 (desmoglein 2, tandem duplicate 1)
- pcdh1g3 (protocadherin 1 gamma 3)
- pcdh2a34 (protocadherin 2 alpha 34)
- cdhr5-rs (cadherin-related family member 5, related sequence)
- pcdh1g12 (protocadherin 1 gamma 12)
- si:busm1-71b9.3 (si:busm1-71b9.3)
- cdh11 (cadherin 11, type 2, OB-cadherin (osteoblast))
- pcdh20 (protocadherin 20)
- cdh5 (cadherin 5)
- pcdh15a (protocadherin-related 15a)
- cdh19 (cadherin 19, type 2)
- pcdh7b (protocadherin 7b)
- cdhr2 (cadherin related family member 2)
- fat3b (FAT atypical cadherin 3b)
- pcdh7a (protocadherin 7a)
- dchs1b (dachsous cadherin-related 1b)
- pcdh2a10 (protocadherin 2 alpha 10)
- pcdh1g2 (protocadherin 1 gamma 2)
- cdh28 (cadherin 28)
- si:dkey-22o22.2 (si:dkey-22o22.2)
- cdh13 (cadherin 13, H-cadherin (heart))
- pcdh1g27 (protocadherin 1 gamma 27)
- celsr3 (cadherin, EGF LAG seven-pass G-type receptor 3)
- pcdh15b (protocadherin-related 15b)
- pcdh1b (protocadherin 1b)
- cdhr5b (cadherin related family member 5b)
- cdh24b (cadherin 24, type 2b)
- pcdh2a22 (protocadherin 2 alpha 22)
